# chronic mucocutaneous candidiasis

Organism: Caenorhabditis elegans
Source: Alliance of Genome Resources disease annotations
Evidence codes: IEA electronic annotation

A candidiasis that refers to a heterogeneous group of disorders characterized by recurrent or persistent superficial fungal infections located in skin, located in mucous membrane, or located in nail due to T-cell defects, has-agent Candida species and has symptom scaling of skin lesions, has symptom thickening of nails, has symptom swollen periungal tissue, and has symptom scarring of the scalp.

Associated genes (4):
- F25D1.3 (Interleukin-17): implicated via orthology, IEA based on IL17F (Hsa)
- ilcr-1 (Interleukin cytokine receptor-related protein 1): implicated via orthology, IEA based on IL17RC (Hsa)
- jnk-1 (Stress-activated protein kinase jnk-1): implicated via orthology, IEA based on MAPK8 (Hsa)
- clec-196 (C-type lectin domain-containing protein): implicated via orthology, IEA based on CLEC7A (Hsa)

Further genes annotated to more specific terms (2):
sta-1, ilcr-2

Identifier: DOID:2058
Synonyms: chronic mucocutaneous candidiases
Parent terms: is a candidiasis; is a dermatomycosis; is a nail disease
Child terms with annotated genes: immunodeficiency 31C (1); immunodeficiency 51 (2)
